GO term: GDP-L-fucose salvage
Species: Mus musculus
Database: Gene Ontology annotations
Description: The formation of GDP-L-fucose from L-fucose, without de novo synthesis. L-fucose is phosphorylated by fucokinase and then converted by fucose-1-phosphate guanylyltransferase (EC:2.7.7.30).
Identifier: GO:0042352
Synonyms: GDP-L-fucose biosynthesis, salvage pathway; GDP-L-fucose biosynthetic process, salvage pathway
Parent terms: is a GDP-L-fucose biosynthetic process; is a metabolic compound salvage
Aspect: biological process
Evidence codes: IBA biological aspect of ancestor; IDA direct assay; IEA electronic annotation; IMP mutant phenotype; ISO sequence orthology; ISS sequence or structural similarity

Genes annotated directly (4):
- Fpgt (fucose-1-phosphate guanylyltransferase): involved in, IDA PMID:14686921; IBA
- Fuom (fucose mutarotase): involved in, IDA PMID:17602138
- Fcsk (fucose kinase): involved in, IDA PMID:14686921; ISS; IBA; IEA; 1 more
- Slc35c1 (solute carrier family 35, member C1): involved in, IMP PMID:17276979
